polyadenylation-dependent snoRNA 3'-end processing (GO:0071051)
Saccharomyces cerevisiae, YeastEnrichr library GO Biological Process 2018

Set type: genes annotated to a Gene Ontology biological process

Genes (15):
CSL4 DIS3 LRP1 MTR3 MTR4 PAP2 RRP4 RRP40 RRP42 RRP43 RRP45 RRP46 RRP6 SKI6 TRF5
